Phenotype: abducens nucleus development
Species: Danio rerio
Database: ZFIN single-gene phenotypes, by affected structure or process
Description: The process whose specific outcome is the progression of the abducens nucleus over time, from its formation to the mature structure.
Identifier: GO:0021742
Parent terms: is a neural nucleus development; part of pons development
Aspect: biological process

Genes whose perturbation gives this phenotype (1):
- olig2 (oligodendrocyte lineage transcription factor 2): (disrupted) vu12Tg + MO4-olig2 ZDB-PUB-090302-28
